MLLT6 (Homo sapiens): relations recorded in curated interaction databases

MLLT6 interacts with AFDN (BioGRID) [PMID 34079125]; APP (BioGRID) [PMID 21832049]; ASF1A (BioGRID) [PMID 34079125]; ATF2 (IntAct/BioGRID) [PMID 28514442, 33961781]; ATF7 (IntAct/BioGRID) [PMID 28514442, 33961781]; ATXN10 (IntAct) [PMID 32814053]; CARS1 (IntAct/BioGRID) [PMID 28514442, 33961781]; CASK (IntAct/BioGRID) [PMID 21988832]; CEBPE (BIND/BioGRID/HPRD) [PMID 15588942]; CEBPG (IntAct/BioGRID/HPRD) [PMID 16189514, 28514442, 33961781]; CENPA (BioGRID) [PMID 34079125]; CEP44 (IntAct/BioGRID) [PMID 25416956]; COIL (BioGRID) [PMID 34079125]; CREB5 (IntAct/BioGRID) [PMID 28514442, 32296183, 33961781]; CRX (IntAct/BioGRID) [PMID 25416956]; CUL3 (IntAct/BioGRID) [PMID 21145461]; DAXX (BioGRID) [PMID 33961781]; DOT1L (IntAct/BioGRID) [PMID 19864429, 20203130, 26344197, 26496610, 28514442, 33961781]; EEA1 (IntAct/BioGRID) [PMID 28514442, 33961781]; EEF1A1 (BioGRID) [PMID 33961781]; EEF1A2 (IntAct/BioGRID) [PMID 28514442, 33961781]; EEF1B2 (IntAct/BioGRID) [PMID 28514442, 33961781]; EEF1D (IntAct/BioGRID) [PMID 28514442, 33961781]; EEF1G (BioGRID) [PMID 33961781]; ELAVL1 (BioGRID) [PMID 19322201].
MLLT6 interacts with ENOX2 (IntAct/BioGRID) [PMID 25416956]; EPS15 (IntAct/BioGRID) [PMID 35044719]; FLG (BioGRID) [PMID 33961781]; FOXQ1 (IntAct/BioGRID) [PMID 35140242]; GATA3 (IntAct/BioGRID) [PMID 35140242]; GCC2 (IntAct/BioGRID) [PMID 28514442, 33961781]; GOLGA2 (BioGRID) [PMID 34079125]; GRIPAP1 (IntAct/BioGRID) [PMID 32296183]; GULP1 (IntAct/BioGRID) [PMID 28514442, 33961781]; H2BC12L (IntAct/BioGRID) [PMID 30021884]; H3-3A (BioGRID) [PMID 36089195]; H3-3B (BioGRID) [PMID 36089195]; H3C1 (BioGRID) [PMID 36089195]; H3C10 (BioGRID) [PMID 36089195]; H3C11 (BioGRID) [PMID 36089195]; H3C12 (BioGRID) [PMID 36089195]; H3C2 (BioGRID) [PMID 36089195]; H3C3 (BioGRID) [PMID 36089195]; H3C4 (BioGRID) [PMID 36089195]; H3C6 (BioGRID) [PMID 36089195]; H3C7 (BioGRID) [PMID 36089195]; H3C8 (BioGRID) [PMID 36089195]; HNF1B (IntAct/BioGRID) [PMID 35140242]; HNRNPH1 (BioGRID) [PMID 26760575]; HSPA9 (BioGRID) [PMID 33961781].
MLLT6 interacts with IKBKG (IntAct/BioGRID) [PMID 20098747]; IQSEC1 (IntAct/BioGRID) [PMID 28514442, 33961781]; JUN (IntAct/BioGRID) [PMID 28514442, 33961781]; JUND (IntAct/BioGRID) [PMID 28514442, 33961781]; KRT19 (BioGRID) [PMID 34079125]; KRTAP10-8 (IntAct/BioGRID) [PMID 25416956]; MAGEA8 (BioGRID) [PMID 33961781]; MED15 (IntAct/BioGRID/HPRD) [PMID 16189514]; MEOX2 (IntAct/BioGRID) [PMID 25416956]; MID1 (IntAct/BioGRID) [PMID 28514442, 33961781]; MLLT1 (IntAct/BioGRID) [PMID 20203130, 20431927]; MLLT10 (IntAct/BioGRID) [PMID 20203130, 28514442, 33961781]; MLLT3 (IntAct/BioGRID) [PMID 20203130, 28514442, 33961781]; MYB (IntAct/BioGRID) [PMID 35140242]; NCBP3 (IntAct) [PMID 26382858]; NEFM (IntAct/BioGRID) [PMID 28514442, 33961781]; NOP56 (IntAct/BioGRID) [PMID 26496610]; NSD3 (IntAct/BioGRID) [PMID 25416956]; NUP43 (BioGRID) [PMID 37689310]; PARP1 (BioGRID) [PMID 34079125]; PAX6 (IntAct/BioGRID) [PMID 35140242]; PHC2 (BioGRID) [PMID 32296183]; PIN1 (IntAct/BioGRID) [PMID 32296183]; POLR1E (BioGRID) [PMID 34079125]; PPARG (IntAct/BioGRID) [PMID 35140242].
MLLT6 interacts with PRNP (BioGRID) [PMID 36543142]; RGPD5 (BioGRID) [PMID 33961781]; RGPD6 (BioGRID) [PMID 33961781]; RGPD8 (IntAct/BioGRID) [PMID 28514442, 33961781]; RIGI (BioGRID) [PMID 32513696]; RPL10 (IntAct/BioGRID) [PMID 26496610]; SGO1 (IntAct/BioGRID) [PMID 28514442, 33961781]; SMC5 (IntAct) [PMID 36373674]; SMG7 (BioGRID) [PMID 29395067]; SNRNP40 (BioGRID) [PMID 37689310]; SPRY2 (IntAct/BioGRID) [PMID 25416956]; TACC3 (BioGRID) [PMID 33961781]; TCF12 (IntAct/BioGRID) [PMID 25416956]; TCF4 (IntAct/BioGRID) [PMID 25416956]; TLE3 (BioGRID) [PMID 37689310]; TLE5 (IntAct/BioGRID) [PMID 32296183]; TOP3B (BioGRID) [PMID 35748872]; TRIP4 (BioGRID) [PMID 27684187]; UBE2G2 (IntAct/BioGRID) [PMID 21988832]; UBQLN1 (IntAct/BioGRID) [PMID 25416956]; UBQLN4 (IntAct/BioGRID/HPRD) [PMID 16713569]; UNK (BioGRID) [PMID 25737280]; VARS1 (IntAct/BioGRID) [PMID 28514442, 33961781]; YEATS4 (IntAct/BioGRID) [PMID 26496610]; ZBTB22 (IntAct/BioGRID) [PMID 25416956].
MLLT6 interacts with ZC3H10 (IntAct/BioGRID) [PMID 28514442, 33961781]; ZMYND19 (IntAct/BioGRID) [PMID 32296183]; ZNF330 (BioGRID) [PMID 34079125]; ZRANB1 (BioGRID) [PMID 35944360].